Actinobacillus succinogenes 130Z: curated Gene Ontology annotations
Source: UniProt-GOA
Evidence codes: ISS sequence or structural similarity

transaldolase activity (molecular function, GO:0004801)
- tal (Transaldolase): enables, ISS

periplasmic space (cellular component, GO:0042597)
- aphA (Class B acid phosphatase): located in, ISS
